microRNA set: ZNF235
Species: Homo sapiens
Database: miEAA, NPInter mature

microRNAs (1):
- hsa-miR-615-3p
